Organism: Caenorhabditis elegans
Source: Alliance of Genome Resources disease annotations
Evidence codes: IEA electronic annotation

Associated genes (1):
- dna-2 (DNA replication ATP-dependent helicase/nuclease DNA2): implicated via orthology, IEA based on DNA2 (Hsa)

Disease: autosomal dominant progressive external ophthalmoplegia with mitochondrial DNA deletions 6
A chronic progressive external ophthalmoplegia characterized by muscle weakness, mainly affecting the lower limbs, external ophthalmoplegia, exercise intolerance and mtDNA deletions that has material basis in heterozygous mutation in the DNA2 gene on chromosome 10q21.3.
Identifier: DOID:0111519
Synonyms: DNA2-related mitochondrial DNA deletion syndrome; mitochondrial DNA deletion syndrome with limb-girdle weakness; mitochondrial DNA deletion syndrome with progressive myopathy; mtDNA deletion syndrome with limb-girdle weakness; mtDNA deletion syndrome with progressive myopathy; PEOA6
Parent terms: is a autosomal dominant disease; is a chronic progressive external ophthalmoplegia
